Set: NCI-H2347
Species: Homo sapiens
Database: Harmonizome dataset GDSC Cell Line Gene Expression Profiles
Set type: cell line
Association: gene-cell line associations by differential expression of gene across cell lines
Measurement: gene expression by microarray

High expression (103):
- MAPKAPK3 (MAPK activated protein kinase 3)
- RABGGTA (Rab geranylgeranyltransferase subunit alpha)
- CCNB1 (cyclin B1)
- NME6 (NME/NM23 nucleoside diphosphate kinase 6)
- IL37 (interleukin 37)
- RBMS2 (RNA binding motif single stranded interacting protein 2)
- ERBIN (erbb2 interacting protein)
- MAPK13 (mitogen-activated protein kinase 13)
- GPR52 (G protein-coupled receptor 52)
- TCP11 (t-complex 11)
- NEDD8 (NEDD8 ubiquitin like modifier)
- ANXA2P1 (annexin A2 pseudogene 1)
- EPHX3 (epoxide hydrolase 3)
- NR3C2 (nuclear receptor subfamily 3 group C member 2)
- PRKAR2A (protein kinase cAMP-dependent type II regulatory subunit alpha)
- PRKCZ (protein kinase C zeta)
- KCNS1 (potassium voltage-gated channel modifier subfamily S member 1)
- DUSP10 (dual specificity phosphatase 10)
- NPC2 (NPC intracellular cholesterol transporter 2)
- SMURF2 (SMAD specific E3 ubiquitin protein ligase 2)
- YWHAZ (tyrosine 3-monooxygenase/tryptophan 5-monooxygenase activation protein zeta)
- PDLIM2 (PDZ and LIM domain 2)
- CPSF4 (cleavage and polyadenylation specific factor 4)
- CD47 (CD47 molecule)
- ALOX15B (arachidonate 15-lipoxygenase type B)
- PSMD2 (proteasome 26S subunit ubiquitin receptor, non-ATPase 2)
- EFHD2 (EF-hand domain family member D2)
- ABL2 (ABL proto-oncogene 2, non-receptor tyrosine kinase)
- CLTB (clathrin light chain B)
- HYI (hydroxypyruvate isomerase (putative))
- PPP1R14B (protein phosphatase 1 regulatory inhibitor subunit 14B)
- S100A5 (S100 calcium binding protein A5)
- TOP1 (DNA topoisomerase I)
- RAB15 (RAB15, member RAS oncogene family)
- MAP7D1 (MAP7 domain containing 1)
- ORMDL2 (ORMDL sphingolipid biosynthesis regulator 2)
- RAB11FIP1 (RAB11 family interacting protein 1)
- CST6 (cystatin E/M)
- ITGA2 (integrin subunit alpha 2)
- EIF4G1 (eukaryotic translation initiation factor 4 gamma 1)
- GLRX (glutaredoxin)
- APOBEC3A (apolipoprotein B mRNA editing enzyme catalytic subunit 3A)
- DUSP13B (dual specificity phosphatase 13B)
- NEUROD4 (neuronal differentiation 4)
- CLCF1 (cardiotrophin like cytokine factor 1)
- STAG3 (STAG3 cohesin complex component)
- RHOF (ras homolog family member F, filopodia associated)
- POLR2L (RNA polymerase II, I and III subunit L)
- CEACAM3 (CEA cell adhesion molecule 3)
- TUSC2 (tumor suppressor 2, mitochondrial calcium regulator)
- MSN (moesin)
- TUBB4B (tubulin beta 4B class IVb)
- PRDM9 (PR/SET domain 9)
- MSMO1 (methylsterol monooxygenase 1)
- ABHD5 (abhydrolase domain containing 5, lysophosphatidic acid acyltransferase)
- BAG3 (BAG cochaperone 3)
- CACNA1E (calcium voltage-gated channel subunit alpha1 E)
- ZCWPW1 (zinc finger CW-type and PWWP domain containing 1)
- UBE2E1 (ubiquitin conjugating enzyme E2 E1)
- CFLAR (CASP8 and FADD like apoptosis regulator)
- LHX6 (LIM homeobox 6)
- MTMR8 (myotubularin related protein 8)
- PLP2 (proteolipid protein 2)
- TRNAU1AP (tRNA selenocysteine 1 associated protein 1)
- ADAMTS7 (ADAM metallopeptidase with thrombospondin type 1 motif 7)
- ADGRF5 (adhesion G protein-coupled receptor F5)
- ALDOB (aldolase, fructose-bisphosphate B)
- RAP1GDS1 (Rap1 GTPase-GDP dissociation stimulator 1)
- MYO6 (myosin VI)
- CLIC1 (CLIC family member 1)
- SUMO3 (small ubiquitin like modifier 3)
- FABP3 (fatty acid binding protein 3)
- DUSP14 (dual specificity phosphatase 14)
- KRT7 (keratin 7)
- LRRC20 (leucine rich repeat containing 20)
- LMO3 (LIM domain only 3)
- IL23A (interleukin 23 subunit alpha)
- HS3ST1 (heparan sulfate-glucosamine 3-sulfotransferase 1)
- FDPS (farnesyl diphosphate synthase)
- GIPC1 (GIPC PDZ domain containing family member 1)
- PPP4R1 (protein phosphatase 4 regulatory subunit 1)
- EBP (EBP cholestenol delta-isomerase)
- MPRIP (myosin phosphatase Rho interacting protein)
- VSX1 (visual system homeobox 1)
- PLIN1 (perilipin 1)
- MAP3K9 (mitogen-activated protein kinase kinase kinase 9)
- BTNL2 (butyrophilin like 2)
- ACO1 (aconitase 1)
- PGBD5 (piggyBac transposable element derived 5)
- CCKAR (cholecystokinin A receptor)
- PALS1 (protein associated with LIN7 1, MAGUK p55 family member)
- KIF20A (kinesin family member 20A)
- HNRNPAB (heterogeneous nuclear ribonucleoprotein A/B)
- TMOD3 (tropomodulin 3)
- RABIF (RAB interacting factor)
- CAPN2 (calpain 2)
- FLNC (filamin C)
- KIF20B (kinesin family member 20B)
- ACOXL (acyl-CoA oxidase like)
- PDE3A (phosphodiesterase 3A)
- BHMT2 (betaine--homocysteine S-methyltransferase 2)
- KPNA1 (karyopherin subunit alpha 1)
- STEAP4 (STEAP4 metalloreductase)

Low expression (165):
COG7, MLLT11, PIK3R2, PIGO, LIPT1, CCT6B, LCMT1, SMG6, RRN3, PARN, KDM4C, ZBTB5, CFDP1, MIA3, PEX3, ZNF200, CRADD, TTC17, PLEKHA2, COQ9, TIA1, ZNF263, SLC25A11, RUNX1T1, NDUFAF1,
SLC8A1, REV1, GABRB2, TOPORS, ASF1A, IL11RA, R3HDM2, COMMD1, ADGRV1, TGOLN2, SMARCA5, DNAJA3, SECISBP2, MAP3K20, GARRE1, TSC1, GOLGA8B, CDC42SE2, FBXO38, VPS53, LRRC8D, ARRB2, DIS3, FTO, SLC6A2,
EFHC1, RPAIN, MSX1, DPM1, NARS2, STK38L, GABARAPL2, PAN2, RINT1, FRS2, ITGB3BP, CBFB, MARF1, PLP1, RAG1, GCNT1, APOM, RNF167, TSPYL4, IFT70A, SPG11, PREP, INCENP, ANGPT1, CSTA,
FAM120C, ZNF589, ITGA10, NTF3, SPDEF, KDM4A, CPA4, CREB5, TCF12, GCC2, CTAGE1, CREM, ZNF12, CDC40, PLCG2, TERF2IP, WDR59, SP4, PHF20, CD164, LONP2, PPP4R3B, VAV3, CTSK, PRKAR2B,
MPV17, AGL, CHPT1, BABAM2, IGF2BP3, PTCD1, CEL, RNASE4, OMD, UTP14C, QTRT1, STARD5, THADA, CHRNA6, ZMIZ1, POGLUT2, SIGLEC1, ZSCAN32, GP5, XPA, DMXL1, RBBP6, MRPL34, ABI3BP, TUBGCP4,
THUMPD1, AKAP11, MAP4K2, NHLH2, FNDC3A, TM2D1, DMD, PPM1B, PAPOLG, PAPPA2, BTN3A2, PRKAB1, HOXA2, PSMG1, FIG4, POLR1D, NCR1, SCUBE3, NRF1, LSM14A, ZNF235, PLCB1, PREPL, MAD2L1BP, MED23,
SPAM1, DHODH, TP53I11, ZFC3H1, DRC9, NAB1, RTF1, JAK2, CIAO2B, RABEP1, KALRN, SLC35E2A, PGK2, RSPH14, CALML4
